# Colon_Wang04_23genes

Organism: Homo sapiens
Source: GeneSigDB
Tissue: Colon
Study organism: Human
Platform: affy_U133A
Source paper: PMID 15051756, Table21

Table 2. Twenty-Three Genes Form the Prognostic Signature

Genes (19):
- ADAMTS12 (ADAM metallopeptidase with thrombospondin type 1 motif 12)
- RCC1 (regulator of chromosome condensation 1)
- ADGRE3 (adhesion G protein-coupled receptor E3)
- GPATCH3 (G-patch domain containing 3)
- RP11-89N17.1
- PADI4 (peptidyl arginine deiminase 4)
- APOC1 (apolipoprotein C1)
- AGXT (alanine--glyoxylate aminotransferase)
- EPM2A (EPM2A glucan phosphatase, laforin)
- LAT (linker for activation of T cells)
- LILRA6 (leukocyte immunoglobulin like receptor A6)
- KLF5 (KLF transcription factor 5)
- CAPG (capping actin protein, gelsolin like)
- LDLRAP1 (low density lipoprotein receptor adaptor protein 1)
- NUFIP1 (nuclear FMR1 interacting protein 1)
- CATSPERZ (catsper channel auxiliary subunit zeta)
- CDH17 (cadherin 17)
- GAGE1 (G antigen 1)
- YWHAH (tyrosine 3-monooxygenase/tryptophan 5-monooxygenase activation protein eta)
